Organism: Homo sapiens
Source: Harmonizome dataset MW Enzyme Metabolite Associations
Set type: metabolite
Association: protein-metabolite associations from low-throughput or high-throughput metabolomics studies
Measurement: association by data aggregation

Genes (11):
CEL, CH25H, CYP11A1, CYP27A1, CYP46A1, CYP7A1, DHCR24, DHCR7, SOAT1, STS, SULT2B1

Gene set: Cholesterol
Link: https://www.kegg.jp/entry/C00187
